microRNA set: regulation of synaptic vesicle endocytosis
Species: Homo sapiens
Database: miEAA, miRPathDB GO Biological process mature

microRNAs (1):
hsa-miR-6818-5p
